# Refractory cytopenia with multilineage dysplasia

Organism: Homo sapiens
Source: DisGeNET, all sources
Class: Neoplastic Process

Score below 0.1, mostly text-mined (11):
- ARSA (arylsulfatase A)
- CD14 (CD14 molecule)
- ENG (endoglin)
- FLT1 (fms related receptor tyrosine kinase 1)
- RAP1GAP (RAP1 GTPase activating protein)
- RARS1 (arginyl-tRNA synthetase 1)
- PRDX2 (peroxiredoxin 2)
- TP53 (tumor protein p53)
- DEGS1 (delta 4-desaturase, sphingolipid 1)
- TET2 (tet methylcytosine dioxygenase 2)
- RN7SL263P (RNA, 7SL, cytoplasmic 263, pseudogene)

UMLS: C0796466
